GO term: DNA transposition
Species: Canis lupus familiaris
Database: Gene Ontology annotations
Description: A type of transposition in which a transposable element (transposon) is moved to another part of a genome, either by a cut-and-paste mechanism or a replicative mechanism.
Identifier: GO:0006313
Synonyms: Class II transposition; transposition, DNA-mediated
Parent terms: is a DNA recombination; is a transposition
Child terms with annotated genes: non-replicative DNA transposition (1)
Aspect: biological process
Evidence codes: IBA biological aspect of ancestor; IEA electronic annotation

Genes annotated directly (2):
- GIN1 (gypsy retrotransposon integrase 1): involved in, IEA
- THAP9 (THAP domain containing 9): involved in, IBA; IEA

Further genes annotated to more specific terms (1):
PGBD5
